congenital deficiency in alpha-fetoprotein
Homo sapiens, GenCC gene-disease validity submissions

Identifier: MONDO:0014424

Genes (1):
- AFP (alpha fetoprotein): moderate (autosomal recessive, PanelApp Australia) PMID:15280901 PMID:18854864; supportive (autosomal recessive, Orphanet) PMID:15280901

Shown not to apply (1):
- AFP : no known disease relationship (autosomal recessive, Ambry Genetics)
